# Tead1 (TEA domain family member 1) (part 3 of 3)

Organism: Mus musculus
Source: TFLink, small- and large-scale evidence

Targets, continued:
Rab18, Rab21, Rab23, Rab24, Rab28, Rab29, Rab2a, Rab2b, Rab30, Rab33b, Rab34, Rab35, Rab3a, Rab3d, Rab3gap1, Rab3gap2, Rab3il1, Rab3ip, Rab40c, Rab43, Rab44, Rab4b, Rab5a, Rab5b, Rab5c,
Rab5if, Rab6a, Rab7, Rab8a, Rab9, Rabep2, Rabgap1, Rabgap1l, Rabgef1, Rabggtb, Rabl3, Rac1, Rac2, Racgap1, Rad18, Rad23a, Rad23b, Rad50, Rad51, Rad51ap1, Rad51b, Rad51c, Rad51d, Rad52, Rad54b,
Rad54l, Rad54l2, Rad9b, Radil, Raet1e, Raf1, Rai1, Rai14, Ralgapa1, Ralgapa2, Ralgapb, Ralgds, Ralgps2, Raly, Ramac, Ramacl, Ramp1, Ramp2, Ran, Ranbp1, Ranbp10, Ranbp2, Ranbp9, Rangap1, Rap1a,
Rap1b, Rap1gap, Rap1gap2, Rap1gds1, Rapgef1, Rapgef2, Rapgef3, Rapgef6, Rapgefl1, Rapsn, Rara, Rarg, Rars1, Rars2, Rasa2, Rasa4, Rasal2, Rasd2, Rasgef1a, Rasgef1b, Rasgef1c, Rasgrp1, Rasgrp2, Rasgrp3, Rasl10a,
Rasl10b, Rasl11a, Rasl11b, Rassf1, Rassf10, Rassf2, Rassf3, Rassf5, Rassf7, Rb1, Rbak, Rbbp4, Rbbp5, Rbbp6, Rbbp8, Rbbp9, Rbfa, Rbfox1, Rbfox3, Rbks, Rbl1, Rbm12, Rbm17, Rbm20, Rbm22,
Rbm25, Rbm26, Rbm33, Rbm34, Rbm38, Rbm39, Rbm4, Rbm41, Rbm43, Rbm45, Rbm47, Rbm48, Rbm4b, Rbm6, Rbm8a, Rbms1, Rbms2, Rbmx, Rbmxl1, Rbp7, Rbpj, Rbpms, Rbsn, Rbx1, Rc3h2,
Rcan1, Rcan2, Rcbtb1, Rcbtb2, Rcc1, Rcc2, Rccd1, Rchy1, Rcn1, Rcn3, Rcor1, Rcor2, Rcsd1, Rd3l, Rdh13, Rdm1, Recql, Recql4, Recql5, Reep5, Reep6, Rela, Relb, Relch, Rell1,
Rell2, Reln, Relt, Rem2, Renbp, Repin1, Reps1, Reps2, Rer1, Rerg, Resf1, Rest, Retreg3, Retsat, Rev1, Rev3l, Rex1bd, Rexo1, Rexo2, Rexo4, Rfc1, Rfc2, Rfc4, Rfc5, Rfesd,
Rffl, Rfk, Rfng, Rft1, Rfwd3, Rfx1, Rfx2, Rfx3, Rfx7, Rfxap, Rgl1, Rgl2, Rgma, Rgp1, Rgs10, Rgs12, Rgs14, Rgs17, Rgs18, Rgs19, Rgs2, Rgs20, Rgs3, Rgs6, Rgs9,
Rgs9bp, Rgsl1, Rhbdd3, Rhbdf1, Rhbdf2, Rhbdl1, Rhcg, Rheb, Rhebl1, Rhno1, Rhoa, Rhobtb1, Rhobtb2, Rhobtb3, Rhoc, Rhod, Rhof, Rhog, Rhoh, Rhoj, Rhoq, Rhot1, Rhou, Ribc1, Ric1,
Ric8a, Ric8b, Rictor, Rilpl1, Rilpl2, Rimkla, Rims1, Rims2, Rims3, Rin1, Rin2, Rin3, Rint1, Riok2, Riox1, Riox2, Ripk1, Ripk3, Ripor2, Ripor3, Rit1, Rita1, Rlf, Rln1, Rmc1,
Rmdn1, Rmdn3, Rmi1, Rmi2, Rmnd5a, Rmnd5b, Rmp64, Rnase13, Rnase4, Rnaseh1, Rnaseh2a, Rnasek, Rnasel, Rnd2, Rnf10, Rnf11, Rnf114, Rnf115, Rnf121, Rnf122, Rnf123, Rnf126, Rnf13, Rnf130, Rnf135,
Rnf139, Rnf14, Rnf141, Rnf144b, Rnf145, Rnf146, Rnf149, Rnf157, Rnf166, Rnf167, Rnf169, Rnf170, Rnf181, Rnf182, Rnf185, Rnf187, Rnf19b, Rnf2, Rnf20, Rnf208, Rnf214, Rnf217, Rnf220, Rnf24, Rnf26,
Rnf31, Rnf38, Rnf39, Rnf4, Rnf40, Rnf41, Rnf8, Rnft1, Rnft2, Rnh1, Rnmt, Rnpep, Rnps1, Ro60, Rock1, Rock2, Rogdi, Rom1, Romo1, Ropn1, Rpa3, Rpe, Rpf2, Rpgrip1, Rpgrip1l,
Rpl11, Rpl13, Rpl13a, Rpl15, Rpl17, Rpl18, Rpl18a, Rpl21, Rpl22, Rpl22l1, Rpl23a, Rpl24, Rpl26, Rpl27, Rpl27a, Rpl29, Rpl3, Rpl30, Rpl31, Rpl32, Rpl35, Rpl36, Rpl37a, Rpl4, Rpl41,
Rpl6, Rpl7, Rpl7a, Rpl7l1, Rpl8, Rplp0, Rplp2, Rpn1, Rpn2, Rpp14, Rpp25, Rpp25l, Rpp40, Rprd1a, Rprd1b, Rps10, Rps11, Rps13, Rps15, Rps16, Rps17, Rps19, Rps2, Rps21, Rps23,
Rps23rg1, Rps24, Rps25, Rps26, Rps27, Rps27a, Rps28, Rps29, Rps3, Rps5, Rps6, Rps6ka1, Rps6ka4, Rps6ka5, Rps6kb1, Rps6kc1, Rps7, Rpsa, Rptor, Rpusd1, Rpusd2, Rpusd4, Rraga, Rras, Rras2,
Rrbp1, Rreb1, Rrm1, Rrm2, Rrm2b, Rrp1, Rrp1b, Rrp7a, Rrp8, Rrp9, Rsad1, Rsad2, Rsbn1, Rsbn1l, Rsf1, Rsl1d1, Rsph14, Rsph3b, Rsph4a, Rsph9, Rspo4, Rspry1, Rsrc1, Rsrc2, Rsrp1,
Rtca, Rtcb, Rtf1, Rtf2, Rtkn, Rtn2, Rtn3, Rtn4, Rtn4ip1, Rtn4r, Rtn4rl1, Rtn4rl2, Rtp4, Rtraf, Rttn, Rubcn, Rufy1, Rufy2, Rundc1, Rundc3a, Runx1t1, Runx2, Runx3, Rusc2, Ruvbl1,
Ruvbl2, Rwdd1, Rwdd2b, Rwdd4a, Rxra, Rxrb, Rxylt1, Rybp, Ryk, S100a11, S100a13, S100a16, S100a6, S100pbp, S1pr3, Sac3d1, Sack1b, Sack1d, Sack1f, Sack1g, Sack1h, Sacm1l, Sacs, Sae1, Safb,
Safb2, Sall4, Samd10, Samd13, Samd14, Samd15, Samd4, Samtor, Sanbr, Sap30, Sap30bp, Sapcd2, Sar1a, Sardh, Sarm1, Sat1, Satb2, Sav1, Saxo6, Saysd1, Sbds, Sbf2, Sbk1, Sbno2, Sbsn,
Sbspon, Scaf1, Scaf11, Scaf4, Scaf8, Scamp3, Scamp4, Scamp5, Scap, Scara5, Scarb2, Scarf2, Sccpdh, Scd1, Scd4, Scel, Scfd1, Scfd2, Scg2, Scg5, Schip1, Scimp, Scin, Sclt1, Scly,
Scmh1, Scn2a, Scn3a, Scn3b, Scn5a, Scnm1, Scnn1a, Scnn1g, Sco2, Scp2, Scpep1, Scrib, Scrn2, Scrn3, Sct, Scube1, Scube3, Scx, Scyl1, Sdc1, Sdc4, Sdcbp, Sdccag8, Sdf2, Sdf2l1,
Sdf4, Sdha, Sdhaf2, Sdhaf3, Sdhb, Sdhc, Sdk1, Sdk2, Sdr16c5, Sec11c, Sec13, Sec14l1, Sec14l2, Sec16b, Sec22a, Sec22b, Sec22c, Sec23a, Sec23ip, Sec24a, Sec24b, Sec24c, Sec24d, Sec31a, Sec61a1,
Sec61a2, Sec61bl, Sec62, Sec63, Sel1l, Selenbp1, Selenof, Selenoh, Selenom, Selenop, Selenos, Sell, Selp, Selplg, Sem1, Sema3b, Sema3c, Sema3f, Sema4a, Sema4b, Sema4d, Sema6b, Sema6d, Sema7a, Senp1,
Senp2, Senp3, Senp5, Senp6, Sephs1, Sephs2, Sepsecs, Septin11, Septin2, Septin4, Septin5, Septin7, Septin8, Septin9, Sergef, Serhl, Serinc1, Serinc2, Serinc5, Serp1, Serpina3g, Serpina3n, Serpinb10, Serpinb1a, Serpinb5,
Serpinb6a, Serpinb8, Serpinb9g, Serpine2, Serpinf1, Serpinh1, Serpini1, Sertad1, Sertad2, Sertad3, Sertad4, Sertm1, Sesn1, Sesn3, Sestd1, Set, Setbp1, Setd1a, Setd1b, Setd2, Setd3, Setd5, Setd6, Setd7, Setmar,
Setx, Sf1, Sf3a1, Sf3a3, Sf3b2, Sf3b4, Sf3b6, Sfi1, Sfmbt1, Sfmbt2, Sfpq, Sfr1, Sfswap, Sft2d1, Sft2d2, Sfxn1, Sfxn2, Sfxn5, Sgcb, Sgcd, Sgf29, Sgip1, Sgk1, Sgk3, Sgms1,
Sgo1, Sgo2, Sgpl1, Sgpp1, Sgpp2, Sgsh, Sgsm1, Sgsm2, Sgsm3, Sh2b2, Sh2b3, Sh2d2a, Sh2d6, Sh3bgrl2, Sh3bp2, Sh3bp4, Sh3d19, Sh3gl1, Sh3glb1, Sh3kbp1, Sh3pxd2a, Sh3rf2, Sh3rf3, Sh3tc1, Sh3tc2,
Shank1, Shank2, Shank3, Shb, Shc1, Shc2, Shcbp1l, Shisa4, Shisa5, Shisa7, Shisal2a, Shkbp1, Shld2, Shmt1, Shmt2, Shq1, Shroom1, Shroom3, Siah2, Sidt1, Sidt2, Siglecl2, Sigmar1, Sik2, Sik3,
Sil1, Sin3a, Sinhcaf, Sipa1, Sipa1l1, Sipa1l3, Sir2l1, Siral2, Sirpa, Sirt1, Sirt2, Sirt4, Sirt6, Sirt7, Sit1, Siva1, Six2, Six5, Ska1, Ska2, Ska3, Skap2, Ski, Skic3, Skic8,
Skida1, Skint4, Skor1, Sla2, Slain2, Slbp, Slc10a3, Slc10a6, Slc10a7, Slc11a2, Slc12a2, Slc12a4, Slc12a6, Slc12a7, Slc14a1, Slc15a3, Slc15a4, Slc16a1, Slc16a10, Slc16a11, Slc16a12, Slc16a13, Slc16a4, Slc16a6, Slc16a8,
Slc17a7, Slc17a9, Slc18a3, Slc18b1, Slc19a2, Slc1a2, Slc1a4, Slc1a5, Slc20a1, Slc22a15, Slc22a21, Slc22a5, Slc23a2, Slc23a4, Slc24a2, Slc25a1, Slc25a11, Slc25a12, Slc25a16, Slc25a17, Slc25a19, Slc25a21, Slc25a22, Slc25a23, Slc25a25,
Slc25a27, Slc25a28, Slc25a29, Slc25a3, Slc25a35, Slc25a36, Slc25a39, Slc25a40, Slc25a44, Slc25a45, Slc25a5, Slc25a51, Slc25a53, Slc26a11, Slc26a5, Slc26a6, Slc27a2, Slc28a2, Slc29a1, Slc2a1, Slc2a12, Slc2a3, Slc2a4, Slc2a5, Slc2a6,
Slc2a8, Slc2a9, Slc30a1, Slc30a2, Slc30a3, Slc30a4, Slc30a5, Slc30a6, Slc30a7, Slc30a9, Slc31a1, Slc31a2, Slc33a1, Slc34a2, Slc35a1, Slc35a2, Slc35a3, Slc35a4, Slc35a5, Slc35b1, Slc35b2, Slc35b3, Slc35b4, Slc35c1, Slc35d1,
Slc35d3, Slc35e1, Slc35e2, Slc35e3, Slc35f4, Slc35f5, Slc35f6, Slc35g1, Slc36a1, Slc37a3, Slc38a1, Slc38a10, Slc38a12, Slc38a2, Slc38a6, Slc38a7, Slc39a10, Slc39a13, Slc39a14, Slc39a3, Slc39a6, Slc39a7, Slc39a8, Slc39a9, Slc3a2,
Slc40a1, Slc41a1, Slc41a2, Slc43a1, Slc44a3, Slc45a1, Slc45a3, Slc45a4, Slc47a1, Slc47a2, Slc49a4, Slc4a1ap, Slc4a2, Slc4a3, Slc4a4, Slc50a1, Slc52a2, Slc5a6, Slc5a9, Slc60a1, Slc60a2b, Slc61a1, Slc66a2, Slc66a3, Slc67a2,
Slc68a1, Slc68a2, Slc6a11, Slc6a17, Slc6a2, Slc6a21, Slc6a4, Slc6a6, Slc6a7, Slc71a2, Slc72a1, Slc75a1, Slc7a1, Slc7a10, Slc7a2, Slc7a3, Slc7a6, Slc7a6os, Slc7a9, Slc8a2, Slc8a3, Slc9a1, Slc9a2, Slc9a8, Slco1a5,
Slco4a1, Slco5a1, Slf1, Slfn3, Slfn8, Slfn9, Slirp, Slit1, Slk, Slmap, Slpi, Sltm, Slx1b, Slx4, Slx9, Smad2, Smad3, Smad4, Smad5, Smad7, Smagp, Smap1, Smarca4, Smarca5, Smarcad1,
Smarcal1, Smarcb1, Smarcc1, Smarcc2, Smarcd1, Smarcd2, Smarcd3, Smarce1, Smc1a, Smc3, Smc4, Smc5, Smco1, Smco3, Smdt1, Smg5, Smg6, Smg7, Smg8, Smg9, Smim10l1, Smim11, Smim12, Smim14, Smim15,
Smim19, Smim20, Smim22, Smim26, Smim29, Smim3, Smim33, Smim7, Smim8, Smn1, Smo, Smox, Smpd2, Smpd3, Smpd4, Smpd5, Smpdl3b, Smtnl2, Smurf1, Smurf2, Smyd2, Smyd3, Snai1, Snai3, Snap23,
Snap29, Snap47, Snap91, Snapc2, Snapin, Sncaip, Snd1, Snhg16, Snph, Snrk, Snrnp200, Snrnp27, Snrnp35, Snrnp40, Snrnp48, Snrpa, Snrpa1, Snrpb, Snrpb2, Snrpd1, Snrpd2, Snrpd3, Snrpe, Snta1, Sntb1,
Sntb2, Sntg1, Sntg2, Snx1, Snx10, Snx11, Snx12, Snx13, Snx15, Snx16, Snx17, Snx18, Snx19, Snx20, Snx21, Snx27, Snx29, Snx3, Snx30, Snx4, Snx5, Snx7, Snx8, Snx9, Socs1,
Socs2, Socs3, Socs4, Socs5, Socs6, Sod1, Sod2, Sorbs1, Sord, Sort1, Sos1, Sos2, Sowahb, Sowahc, Sox12, Sox17, Sox4, Sox6, Sox9, Sp1, Sp100, Sp3, Spaar, Spaca6, Spaca9,
Spag4, Spag9, Sparc, Spart, Spast, Spata1, Spata13, Spata17, Spata3, Spata33, Spata6, Spats1, Spats2, Spc24, Spc25, Spcs3, Spdya, Spdye4b, Specc1, Spef1l, Spef2, Speg, Spg11, Spg21, Spg7,
Sphk2, Spi1, Spice1, Spin2c, Spin4, Spindoc, Spink10, Spink5, Spink6, Spink8, Spint2, Spint5, Spire2, Spmap2l, Spns2, Spock1, Spock2, Spop, Spopl, Spout1, Spp1, Spr, Spred1, Spred2, Spring1,
Sprn, Sprr3, Sprtn, Spry1, Spry2, Spryd3, Spryd4, Spsb1, Spsb3, Spsb4, Spta1, Sptan1, Sptb, Sptbn1, Sptbn4, Sptlc1, Sptlc2, Spty2d1, Sra1, Srbd1, Src, Srcap, Srcin1, Srd5a3, Srebf1,
Srebf2, Srf, Srfbp1, Srgap1, Srgap2, Srgn, Sri, Srl, Srp68, Srpk1, Srpk2, Srpk3, Srpra, Srprb, Srr, Srrd, Srrm3, Srrm4, Srrt, Srsf1, Srsf10, Srsf11, Srsf2, Srsf3, Srsf4,
Srsf5, Srsf6, Srsf7, Srsf9, Ss18, Ss18l1, Ssb, Ssbp1, Ssbp2, Ssbp3, Ssbp4, Ssc4d, Ssh1, Ssh2, Sspn, Sspo, Ssr1, Ssr3, Ssr4, Sstr2, St18, St3gal2, St3gal4, St3gal6, St6gal1,
St6galnac2, St6galnac3, St6galnac4, St6galnac6, St7, St7l, St8sia4, Stag1, Stag2, Stag3, Stam, Stam2, Stambp, Stambpl1, Stard13, Stard3, Stard4, Stard5, Stard6, Stard9, Stat3, Stat5a, Stat5b, Stat6, Stau1,
Stau2, Steap1, Steap2, Steap3, Stim1, Stimate, Sting1, Stip1, Stk10, Stk11, Stk25, Stk3, Stk32c, Stk35, Stk38, Stk38l, Stk4, Stk40, Stkld1, Stmn1, Stn1, Stom, Stoml1, Ston1, Ston2,
Stox1, Stpg1, Stra6, Strap, Strbp, Strip1, Strn3, Strn4, Stt3a, Stt3b, Stum, Stx11, Stx12, Stx16, Stx18, Stx2, Stx3, Stx5a, Stx7, Stx8, Stxbp3, Stxbp4, Stxbp5, Stxbp5l, Stxbp6,
Styk1, Styx, Styxl2, Sub1, Sucla2, Suclg1, Suco, Sufu, Sugct, Sugp2, Sulf2, Sumf2, Sumo2, Sumo3, Sun2, Suox, Supt16, Supt20, Supt4a, Supt5, Supt7l, Supv3l1, Surf1, Surf2, Surf4,
Surf6, Susd1, Susd3, Susd4, Susd6, Suz12, Sv2a, Svbp, Svep1, Svil, Svop, Swap70, Swi5, Swsap1, Swt1, Syce3, Syde1, Syde2, Syf2, Syk, Sympk, Syn2, Syncrip, Syndig1l, Syne1,
Syngap1, Syngr3, Syngr4, Synj1, Synj2, Synm, Synpo, Synrg, Sys1, Syt1, Syt10, Syt12, Syt15, Syt6, Syt8, Syvn1, Szrd1, Szt2, Tab1, Tab3, Tac4, Tacc1, Tacc2, Tacc3, Tacstd2,
Tada2a, Tada2b, Tada3, Taf10, Taf11, Taf13, Taf15, Taf1a, Taf1c, Taf4, Taf5, Taf5l, Taf6, Taf6l, Taf9, Tafa3, Tagap, Tagln, Tagln2, Tal1, Taldo1, Tamalin, Tamm41, Tanc1, Tanc2,
Tango2, Taok1, Taok2, Taok3, Tap1, Tap2, Tapbp, Tapt1, Tarbp1, Tarbp2, Tardbp, Tars1, Tars2, Tars3, Tas2r41, Tasor, Tatdn2, Tatdn3, Taz, Tbc1d1, Tbc1d10a, Tbc1d10b, Tbc1d13, Tbc1d14, Tbc1d15,
Tbc1d16, Tbc1d17, Tbc1d2, Tbc1d20, Tbc1d22a, Tbc1d22b, Tbc1d23, Tbc1d24, Tbc1d25, Tbc1d2b, Tbc1d30, Tbc1d31, Tbc1d5, Tbc1d7, Tbc1d8, Tbca, Tbcc, Tbcd, Tbcel, Tbk1, Tbkbp1, Tbl1xr1, Tbl2, Tbl3, Tbp,
Tbx15, Tbx19, Tbx2, Tbx4, Tcaim, Tcea1, Tcea2, Tceal8, Tceanc, Tceanc2, Tcerg1, Tcf12, Tcf15, Tcf19, Tcf25, Tcf3, Tcf4, Tcf7, Tcf7l2, Tchhl1, Tcirg1, Tcp1, Tcp11l1, Tcta, Tcte2,
Tdg, Tdp1, Tdrd5, Tead2, Tead3, Tecpr1, Tecr, Teddm2, Tef, Tefm, Tekt2, Tenm2, Tenm3, Tent4a, Tent4b, Tent5b, Tep1, Terf1, Terf2, Terf2ip, Tesk1, Tesk2, Tet1, Tet2, Tet3,
Tex14, Tex15, Tex2, Tex261, Tex264, Tex30, Tex9, Tfam, Tfap2e, Tfap4, Tfb1m, Tfb2m, Tfdp1, Tfdp2, Tfe3, Tfeb, Tfg, Tfip11, Tfpi, Tfr2, Tgds, Tgfb1, Tgfb3, Tgfbr1, Tgfbrap1,
Tgif1, Tgif2, Tgm1, Tgm2, Tgtp1, Tgtp2, Tha1, Thada, Thap11, Thap12, Thap2, Thap4, Thap7, Thbs1, Them4, Them6, Thg1l, Thnsl1, Thoc3, Thoc6, Thoc7, Thop1, Thra, Thrap3, Thumpd2,
Thumpd3, Thyn1, Tia1, Tial1, Tiam2, Ticam1, Tifa, Tigd2, Tigd3, Tigd5, Timeless, Timm10, Timm13, Timm22, Timp2, Tinagl1, Tiparp, Tipin, Tiprl, Tirap, Tjap1, Tjp2, Tk2, Tkfc, Tlcd1,
Tlcd2, Tlcd3a, Tle1, Tle2, Tle3, Tle4, Tle6, Tlk2, Tln1, Tln2, Tlr1, Tlr2, Tlr3, Tlr4, Tlr6, Tlr9, Tm2d2, Tm2d3, Tm4sf1, Tm7sf3, Tm9sf1, Tm9sf2, Tm9sf3, Tm9sf4, Tma7,
Tmbim1, Tmbim4, Tmc6, Tmc7, Tmc8, Tmcc1, Tmcc2, Tmcc3, Tmco1, Tmco4, Tmed1, Tmed10, Tmed2, Tmed4, Tmed5, Tmed7, Tmed8, Tmed9, Tmeff1, Tmem101, Tmem106b, Tmem106c, Tmem109, Tmem115, Tmem116,
Tmem117, Tmem120b, Tmem121, Tmem121b, Tmem123, Tmem125, Tmem126a, Tmem127, Tmem129, Tmem131, Tmem131l, Tmem132a, Tmem132c, Tmem135, Tmem140, Tmem143, Tmem145, Tmem147, Tmem150a, Tmem160, Tmem161a, Tmem161b, Tmem164, Tmem165, Tmem167,
Tmem167b, Tmem170, Tmem171, Tmem176a, Tmem176b, Tmem179b, Tmem18, Tmem183a, Tmem184a, Tmem184b, Tmem184c, Tmem185b, Tmem186, Tmem19, Tmem191, Tmem192, Tmem198, Tmem198b, Tmem201, Tmem203, Tmem214, Tmem215, Tmem216, Tmem217, Tmem218,
Tmem219, Tmem220, Tmem222, Tmem223, Tmem229b, Tmem230, Tmem231, Tmem232, Tmem238l, Tmem245, Tmem259, Tmem26, Tmem260, Tmem266, Tmem267, Tmem268, Tmem271rt, Tmem33, Tmem35b, Tmem38a, Tmem38b, Tmem39a, Tmem39b, Tmem40, Tmem41a,
Tmem41b, Tmem42, Tmem43, Tmem45a, Tmem50b, Tmem51, Tmem52, Tmem54, Tmem60, Tmem62, Tmem63a, Tmem63b, Tmem64, Tmem65, Tmem69, Tmem70, Tmem71, Tmem74b, Tmem80, Tmem86a, Tmem87a, Tmem87b, Tmem88, Tmem9, Tmem94,
Tmem98, Tmem9b, Tmf1, Tmie, Tmod1, Tmod2, Tmpo, Tmppe, Tmprss7, Tmsb10, Tmtc2, Tmtc3, Tmub1, Tmx3, Tnc, Tnfaip1, Tnfaip2, Tnfaip3, Tnfaip6, Tnfaip8, Tnfaip8l1, Tnfrsf12a, Tnfrsf13b, Tnfrsf19, Tnfrsf1a,
Tnfrsf4, Tnfrsf9, Tnfsf12, Tnfsf18, Tnfsf8, Tnfsfm13, Tnik, Tnip1, Tnks2, Tnni1, Tnnt1, Tnpo1, Tnpo2, Tnrc18, Tnrc6a, Tnrc6c, Tns1, Tns3, Tob2, Toe1, Togaram1, Tom1l1, Tom1l2, Tomm34, Tomm40,
Tomm40l, Tomm5, Tomm6, Tomm70a, Top1, Top1mt, Top2a, Top2b, Top3b, Top6bl, Tor1a, Tor1aip1, Tor1aip2, Tor1b, Tor3a, Tox2, Tox4, Tpbg, Tpcn1, Tpcn2, Tpd52, Tpd52l1, Tpd52l2, Tpgs1, Tph1,
Tpi1, Tpk1, Tpm1, Tpm3, Tpm4, Tpmt, Tpp2, Tppp, Tpr, Tpra1, Tpst1, Tpst2, Tpt1, Tpx2, Tra2a, Trabd, Trabd2b, Tradd, Traf1, Traf2, Traf3, Traf3ip3, Traf4, Traf5, Traf7,
Traip, Trak2, Tram1, Trap1, Trappc1, Trappc10, Trappc11, Trappc2, Trappc2b, Trappc2l, Trappc3, Trappc4, Trappc5, Trappc6a, Trav13-2, Trbj1-4, Trbj1-5, Trbj1-6, Trbj1-7, Trbv17, Trbv31, Trdv4, Trdv5, Trem1, Trgj2,
Trgv3, Trh, Triap1, Trib1, Trib2, Trim12a, Trim12c, Trim13, Trim15, Trim16, Trim2, Trim24, Trim26, Trim27, Trim3, Trim30a, Trim34a, Trim37, Trim39, Trim45, Trim47, Trim59, Trim62, Trim65, Trim66,
Trim68, Trim69, Trim7, Trim8, Trio, Triobp, Trip12, Trip4, Trip6, Triqk, Trir, Trit1, Trmt10a, Trmt112, Trmt1l, Trmt2a, Trmt2b, Trmt5, Trmt6, Trmt9b, Trmu, Troap, Trp53, Trp53bp2, Trp53i11,
Trp53i13, Trp53inp2, Trp53rka, Trp53rkb, Trpc4ap, Trpm6, Trpm8, Trpt1, Trpv1, Trpv2, Trpv4, Trub1, Trub2, Tsacc, Tsc2, Tsc22d1, Tsc22d2, Tsen2, Tsen34, Tsen54, Tsg101, Tsga10, Tsku, Tsn, Tsnax,
Tsnaxip1, Tspan13, Tspan15, Tspan17, Tspan3, Tspan31, Tspan32, Tspan5, Tspan9, Tspoap1, Tspyl2, Tspyl4, Tsr1, Tsr3, Tssc4, Tssk3, Tssk6, Tst, Ttbk2, Ttc1, Ttc13, Ttc14, Ttc16, Ttc17, Ttc21a,
Ttc21b, Ttc23, Ttc24, Ttc28, Ttc33, Ttc38, Ttc39b, Ttc39d, Ttc7, Ttc9, Ttc9c, Ttf1, Ttf2, Tti1, Ttl, Ttll1, Ttll10, Ttll11, Ttll13, Ttll4, Ttll5, Ttll7, Ttpal, Ttyh1, Ttyh3,
Tuba1b, Tuba4a, Tubb2a, Tubb3, Tubb4b, Tubb5, Tubb6, Tubd1, Tube1, Tubg1, Tubg2, Tubgcp2, Tubgcp3, Tubgcp4, Tubgcp5, Tufm, Tuft1, Tulp3, Tulp4, Tusc1, Tusc2, Tut1, Tvp23b, Twsg1, Txlna,
Txlng, Txn2, Txndc11, Txndc12, Txndc16, Txndc5, Txndc9, Txnip, Txnl4a, Txnl4b, Txnrd1, Txnrd2, Tyk2, Tyro3, Tysnd1, Tyw2, Tyw3, Tyw5, U2af1, U2surp, Uaca, Uap1, Uap1l1, Uba5, Uba6,
Uba7, Ubac1, Ubac2, Ubald1, Ubald2, Ubap2l, Ubash3b, Ube2b, Ube2c, Ube2d1, Ube2d2a, Ube2d3, Ube2e1, Ube2e2, Ube2e3, Ube2f, Ube2g1, Ube2g2, Ube2h, Ube2j1, Ube2j2, Ube2k, Ube2l3, Ube2l6, Ube2m,
Ube2n, Ube2q1, Ube2s, Ube2t, Ube2v1, Ube2z, Ube3a, Ube3c, Ube4a, Ubfd1, Ubl3, Ubl4a, Ubl5, Ubl7, Ubn2, Ubp1, Ubqln4, Ubr1, Ubr3, Ubr4, Ubtd1, Ubtd2, Ubxn1, Ubxn11, Ubxn2a,
Ubxn4, Ubxn6, Ubxn7, Ubxn8, Uchl1, Uchl3, Uchl5, Uck2, Uckl1, Ucp2, Ufd1, Ufsp2, Ugcg, Ugdh, Uggt1, Uggt2, Ugt1a6a, Ugt1a6b, Uhmk1, Uhrf1, Uhrf2, Ulbp1, Ulk2, Ulk3, Ulk4,
Umad1, Umps, Unc119, Unc13b, Unc13d, Unc45a, Unc50, Unc5a, Unc79, Unc93b1, Unk, Unkl, Upf3a, Upp2, Uqcc1, Uqcc2, Uqcc3, Uqcc4, Uqcc6, Uqcrb, Uqcrc1, Uqcrh, Urah, Urb1, Urb2,
Urgcp, Uri1, Urm1, Urod, Uros, Use1, Usf1, Usf2, Usf3, Ushbp1, Usp1, Usp10, Usp12, Usp13, Usp14, Usp15, Usp16, Usp2, Usp20, Usp21, Usp22, Usp24, Usp25, Usp27x, Usp28,
Usp3, Usp30, Usp31, Usp32, Usp34, Usp35, Usp36, Usp38, Usp39, Usp40, Usp43, Usp46, Usp47, Usp48, Usp49, Usp5, Usp53, Usp8, Usp9x, Uspl1, Utp11, Utp14a, Utp14b, Utp15, Utp18,
Utp20, Utp25, Utp3, Utp4, Utp6, Uvrag, Uvssa, Uxs1, Vac14, Vamp1, Vamp2, Vamp3, Vamp4, Vamp8, Vangl1, Vangl2, Vapa, Vapb, Vars1, Vars2, Vash1, Vash2, Vasp, Vat1l, Vav3,
Vbp1, Vcl, Vcpip1, Vcpkmt, Vdac1, Vdac3, Vdr, Vegfa, Vegfd, Vezt, Vgf, Vgll3, Vgll4, Vhl, Vipas39, Vkorc1, Vldlr, Vma12, Vma21, Vma22, Vmn1r32, Vmn1r4, Vopp1, Vpreb1a, Vpreb1b,
Vpreb3, Vps13a, Vps13d, Vps16, Vps18, Vps25, Vps26a, Vps26b, Vps26c, Vps28, Vps29, Vps33a, Vps35l, Vps37d, Vps4b, Vps50, Vps51, Vps53, Vps54, Vps72, Vps8, Vps9d1, Vrk1, Vrk2, Vrk3,
Vsir, Vstm5, Vta1, Vtcn1, Vti1b, Vtn, Vwa1, Vwa2, Vwa5a, Vwf, Wac, Wars1, Wars2, Wasf1, Washc1, Washc3, Washc4, Washc5, Wasl, Wbp1, Wbp11, Wbp1l, Wbp2, Wbp4, Wdcp,
Wdfy1, Wdfy2, Wdfy4, Wdpcp, Wdr1, Wdr11, Wdr12, Wdr13, Wdr17, Wdr18, Wdr19, Wdr25, Wdr26, Wdr31, Wdr33, Wdr35, Wdr36, Wdr4, Wdr44, Wdr45b, Wdr46, Wdr47, Wdr48, Wdr5, Wdr53,
Wdr54, Wdr59, Wdr70, Wdr77, Wdr81, Wdr89, Wdr90, Wdr91, Wdr95, Wdsub1, Wdtc1, Wee1, Wfdc3, Wfikkn1, Wfs1, Whamm, Whr1, Whrn, Wif1, Wipf1, Wipf2, Wipf3, Wipi2, Wiz, Wls,
Wnk1, Wnk4, Wnt1, Wnt10b, Wnt11, Wnt3, Wnt5a, Wnt7b, Wnt9b, Wrap53, Wrap73, Wrn, Wsb2, Wscd1, Wtap, Wtip, Wwc2, Wwox, Wwp1, Wwtr1, Xab2, Xaf1, Xbp1, Xdh, Xirp1,
Xndc1, Xntrpc, Xpa, Xpc, Xpnpep1, Xpo1, Xpo4, Xpo5, Xpo6, Xpo7, Xpot, Xpr1, Xrcc1, Xrcc2, Xrcc3, Xrcc4, Xrcc5, Xrcc6, Xrn1, Xtbd1, Xxylt1, Xylt2, Yaf2, Yap1, Yars1,
Yars2, Ybx3, Ydjc, Yes1, Yif1a, Yif1b, Yipf3, Ykt6, Ylpm1, Yme1l1, Yod1, Ypel1, Ypel3, Yrdc, Ythdc1, Ythdf1, Ythdf2, Ythdf3, Ywhae, Ywhag, Ywhah, Ywhaq, Ywhaz, Yy1, Yy2,
Zap70, Zbed3, Zbed4, Zbed6, Zbp1, Zbtb1, Zbtb10, Zbtb11, Zbtb12, Zbtb17, Zbtb18, Zbtb2, Zbtb20, Zbtb21, Zbtb22, Zbtb24, Zbtb25, Zbtb26, Zbtb35, Zbtb37, Zbtb38, Zbtb39, Zbtb41, Zbtb44, Zbtb48,
Zbtb49, Zbtb5, Zbtb6, Zbtb7a, Zbtb7b, Zbtb8os, Zbtb9, Zc3h10, Zc3h11a, Zc3h12a, Zc3h12b, Zc3h12c, Zc3h14, Zc3h15, Zc3h3, Zc3h4, Zc3h6, Zc3h7a, Zc3h7b, Zc3hav1l, Zc3hc1, Zc4h2, Zcchc14, Zcchc17, Zcchc2,
Zcchc24, Zcchc3, Zcchc4, Zcchc7, Zcchc8, Zcrb1, Zcwpw1, Zdbf2, Zdhhc12, Zdhhc13, Zdhhc17, Zdhhc18, Zdhhc19, Zdhhc2, Zdhhc20, Zdhhc21, Zdhhc24, Zdhhc3, Zdhhc4, Zdhhc5, Zdhhc6, Zdhhc9, Zeb1, Zer1, Zfand2a,
Zfand3, Zfand4, Zfand6, Zfas1, Zfat, Zfc3h1, Zfhx2, Zfhx3, Zfhx4, Zfp1, Zfp1006, Zfp105, Zfp106, Zfp111, Zfp12, Zfp120, Zfp128, Zfp13, Zfp141, Zfp142, Zfp148, Zfp160, Zfp169, Zfp174, Zfp180,
Zfp185, Zfp189, Zfp202, Zfp212, Zfp213, Zfp217, Zfp219, Zfp229, Zfp235, Zfp236, Zfp239, Zfp24, Zfp248, Zfp251, Zfp267, Zfp27, Zfp276, Zfp277, Zfp28, Zfp280b, Zfp281, Zfp282, Zfp286, Zfp287, Zfp292,
Zfp3, Zfp300, Zfp316, Zfp318, Zfp322a, Zfp324, Zfp326, Zfp335, Zfp341, Zfp35, Zfp354c, Zfp358, Zfp36, Zfp365, Zfp367, Zfp36l1, Zfp36l2, Zfp382, Zfp384, Zfp385a, Zfp385b, Zfp39, Zfp395, Zfp397, Zfp40,
Zfp408, Zfp41, Zfp414, Zfp418, Zfp422, Zfp423, Zfp426, Zfp428, Zfp442, Zfp451, Zfp455, Zfp457, Zfp46, Zfp472, Zfp473, Zfp493, Zfp511, Zfp513, Zfp518a, Zfp523, Zfp524, Zfp53, Zfp553, Zfp558, Zfp560,
Zfp566, Zfp57, Zfp574, Zfp579, Zfp58, Zfp592, Zfp595, Zfp598, Zfp607b, Zfp608, Zfp609, Zfp61, Zfp62, Zfp622, Zfp623, Zfp628, Zfp637, Zfp639, Zfp64, Zfp644, Zfp652, Zfp663, Zfp664, Zfp667, Zfp687,
Zfp688, Zfp689, Zfp69, Zfp692, Zfp696, Zfp697, Zfp7, Zfp706, Zfp707, Zfp708, Zfp710, Zfp715, Zfp719, Zfp738, Zfp74, Zfp740, Zfp746, Zfp747, Zfp748, Zfp759, Zfp760, Zfp763, Zfp764, Zfp768, Zfp770,
Zfp771, Zfp777, Zfp784, Zfp787, Zfp788, Zfp790, Zfp800, Zfp809, Zfp820, Zfp821, Zfp825, Zfp839, Zfp84, Zfp85, Zfp850, Zfp853, Zfp868, Zfp87, Zfp871, Zfp874a, Zfp874b, Zfp879, Zfp882, Zfp91, Zfp93,
Zfp933, Zfp937, Zfp94, Zfp946, Zfp948, Zfp949, Zfp952, Zfp954, Zfp960, Zfp961, Zfp963, Zfp984, Zfp994, Zfpm2, Zfr, Zfyve1, Zfyve19, Zfyve26, Zfyve27, Zfyve9, Zgpat, Zgrf1, Zhx1, Zhx2, Zic1,
Zik1, Zkscan17, Zkscan4, Zkscan5, Zkscan6, Zkscan8, Zmat1, Zmat3, Zmiz1, Zmiz2, Zmpste24, Zmym4, Zmym6, Zmynd10, Zmynd11, Zmynd12, Zmynd15, Zmynd19, Zmynd8, Znfx1, Zng1, Znhit1, Znhit2, Znhit3, Znhit6,
Znrd2, Znrf1, Znrf2, Znrf3, Zp3r, Zpbp2, Zpr1, Zranb1, Zranb2, Zranb3, Zrsr2, Zrsr2-ps1, Zscan10, Zscan12, Zscan2, Zscan20, Zscan21, Zscan25, Zscan26, Zscan29, Zswim1, Zswim2, Zswim3, Zswim4, Zswim5,
Zswim6, Zswim7, Zswim8, Zswim9, Zup1, Zw10, Zwilch, Zxdc, Zyg11a, Zyx, Zzef1, Zzz3
